Organism: Homo sapiens
Source: DGIdb

Targets (5):
- TOP1 (DNA topoisomerase I): TdgClinicalTrial
- NQO2 (N-ribosyldihydronicotinamide:quinone dehydrogenase 2): TTD
- FLT3 (fms related receptor tyrosine kinase 3): inhibitor; ChEMBL
- TOP2A (DNA topoisomerase II alpha): inhibitor; ChEMBL, TdgClinicalTrial
- TOP2B (DNA topoisomerase II beta): inhibitor; ChEMBL

Compound: C-1311
